Set: Testosterone (HMDB00234)
Species: Homo sapiens
Database: Enrichr library HMDB Metabolites
Set type: enzymes and proteins linked to a metabolite
Resource: http://www.hmdb.ca/downloads

Genes (60):
AKR1C3, AKR1D1, ALB, AR, CYP11A1, CYP19A1, CYP1A1, CYP1A2, CYP1B1, CYP2A13, CYP2A6, CYP2A7, CYP2B6, CYP2C19, CYP2C8, CYP2C9, CYP2D6, CYP2E1, CYP2F1, CYP2J2, CYP2S1, CYP3A4, CYP3A43, CYP3A5, CYP3A7,
CYP4B1, CYP4X1, CYP4Z1, GSTA3, HSD17B11, HSD17B2, HSD17B3, HSD17B6, HSD17B8, HSD3B1, HSD3B2, MAOA, NPPB, SHBG, SRD5A1, SRD5A2, SRD5A3, SULT1E1, UGT1A1, UGT1A10, UGT1A3, UGT1A4, UGT1A5, UGT1A6, UGT1A7,
UGT1A8, UGT1A9, UGT2A1, UGT2A3, UGT2B10, UGT2B11, UGT2B15, UGT2B17, UGT2B28, UGT2B4
